Organism: Danio rerio
Source: FishEnrichr library Phenotype GeneRIF Predicted zscore
Set type: genes predicted for the term from their co-expression with genes already linked to it

Genes (70):
ltbp3, gli2b, foxc1b, ackr3b, egfra, dpt, wnt5b, efnb2b, net1, krt8, acvrl1, hspb1, hapln1a, add3a, cers2b, ccdc80, plxnb2b, npas4l, cdh2, cnr1, crispld2, gata5, ednraa, cdx4, hes1,
foxo6b, pdgfrb, snai1b, vegfd, kank2, hey1, mvp, nrarpa, jdp2b, wnt3a, serpinh1b, fosl2, fgf3, klf6a, msgn1, creb3l2, alcamb, amotl2a, spry4, cxcl18b, tcf21, sulf1, tll1, smo, gata6,
prickle1a, sdc4, gli2a, her1, pbx4, ephb4b, gpc4, itga5, lamb1a, nkx2-5, foxo3b, neurod1, fzd7a, kdm6ba, angptl2b, nog1, il6st, qkia, crabp2b, LOC101883726

Set: regulation of neural retina development
